Organism: Escherichia coli K-12
Source: Gene Ontology annotations
Aspect: molecular function
Evidence codes: IDA direct assay; IEA electronic annotation

Genes annotated directly (1):
- citF: enables, IEA

Complexes and other annotated entities (1):
- Citrate lyase complex: enables, IDA PMID:3555623

GO term: citrate CoA-transferase activity
Catalysis of the reaction: acetyl-CoA + citrate = acetate + (3S)-citryl-CoA.
Identifier: GO:0008814
Parent terms: is a CoA-transferase activity
